cytokinetic process
Schizosaccharomyces pombe, Gene Ontology annotations

A cellular process that is involved in cytokinesis (the division of the cytoplasm of a cell and its separation into two daughter cells).

Identifier: GO:0032506
Parent terms: is a cell cycle process; part of cytokinesis
Child terms with annotated genes: assembly of actomyosin apparatus involved in cytokinesis (25); cytokinesis, division site positioning (4); membrane addition at site of cytokinesis (2); regulation of actomyosin contractile ring contraction (6); contractile ring contraction (10); cell septum assembly (14); mitotic cytokinetic process (38)
Aspect: biological process
Evidence codes: IEA electronic annotation

Genes annotated directly (1):
- rho4 (Rho family GTPase Rho4): involved in, IEA

Further genes annotated to more specific terms (49):
trs120, gef2, sbg1, rng2, mob1, naa25, rlc1, cdc12, kin1, shk1, smi1, ain1, cdc4, pxl1, act1, myp2, gas1, myo51, for3, bgs4, ypt3, cyk3, art1, bgs1, cdc15,
imp2, acp1, uds1, etd1, rng9, ags1, acp2, rng10, ppb1, chr4, rng8, wsp1, myo2, sid2, hob3, gef1, cdc8, adf1, rga7, cdc3, mid1, efr3, nod1, fic1
